PDZRN4 (Homo sapiens): relations recorded in curated interaction databases

PDZRN4 interacts with ADGRG2 (HPRD) [PMID 15174051]; ADRA1B (HPRD) [PMID 15174051]; AGA (HPRD) [PMID 15174051]; AHSG (HPRD) [PMID 15174051]; ALB (IntAct/BioGRID/HPRD) [PMID 15174051]; AMPD3 (HPRD) [PMID 15174051]; AP1M1 (HPRD) [PMID 15174051]; AP4E1 (HPRD) [PMID 15174051]; APOA1 (HPRD) [PMID 15174051]; APOA2 (HPRD) [PMID 15174051]; APOA4 (HPRD) [PMID 15174051]; APOC1 (HPRD) [PMID 15174051]; APOC2 (HPRD) [PMID 15174051]; APOC3 (HPRD) [PMID 15174051]; APOE (HPRD) [PMID 15174051]; ATM (HPRD) [PMID 15174051]; BBC3 (HPRD) [PMID 15174051]; CABLES1 (HPRD) [PMID 15174051]; CAMTA1 (HPRD) [PMID 15174051]; CDC45 (HPRD) [PMID 15174051]; CDCP1 (HPRD) [PMID 15174051]; CEP44 (HPRD) [PMID 15174051]; CFB (HPRD) [PMID 15174051]; CFD (HPRD) [PMID 15174051]; CFH (HPRD) [PMID 15174051].
PDZRN4 interacts with CHKB (HPRD) [PMID 15174051]; CLCA2 (HPRD) [PMID 15174051]; CNOT1 (HPRD) [PMID 15174051]; CRB1 (HPRD) [PMID 15174051]; CROT (HPRD) [PMID 15174051]; CST3 (HPRD) [PMID 15174051]; CTSL (HPRD) [PMID 15174051]; DCD (HPRD) [PMID 15174051]; DERL1 (HPRD) [PMID 15174051]; DGKG (HPRD) [PMID 15174051]; DICER1 (HPRD) [PMID 15174051]; DMD (HPRD) [PMID 15174051]; F2 (HPRD) [PMID 15174051]; F7 (HPRD) [PMID 15174051]; FGA (HPRD) [PMID 15174051]; FN1 (HPRD) [PMID 15174051]; GABBR1 (HPRD) [PMID 15174051]; GARIN5B (HPRD) [PMID 15174051]; GCN1 (HPRD) [PMID 15174051]; GFAP (HPRD) [PMID 15174051]; GJC2 (HPRD) [PMID 15174051]; GRAP2 (HPRD) [PMID 15174051]; GSN (HPRD) [PMID 15174051]; HP (HPRD) [PMID 15174051]; HPX (HPRD) [PMID 15174051].
PDZRN4 interacts with IGDCC4 (HPRD) [PMID 15174051]; IGHG1 (HPRD) [PMID 15174051]; IGKC (HPRD) [PMID 15174051]; ITGA2 (HPRD) [PMID 15174051]; ITGB5 (HPRD) [PMID 15174051]; ITIH1 (HPRD) [PMID 15174051]; JARID2 (HPRD) [PMID 15174051]; KCNMA1 (HPRD) [PMID 15174051]; KLK3 (HPRD) [PMID 15174051]; KRT1 (HPRD) [PMID 15174051]; KRT10 (HPRD) [PMID 15174051]; KRT13 (HPRD) [PMID 15174051]; KRT14 (HPRD) [PMID 15174051]; KRT16 (HPRD) [PMID 15174051]; KRT5 (HPRD) [PMID 15174051]; KRT6A (HPRD) [PMID 15174051]; KRT6B (HPRD) [PMID 15174051]; KRT9 (HPRD) [PMID 15174051]; LAT (HPRD) [PMID 15174051]; LDB3 (HPRD) [PMID 15174051]; LNX1 (BioGRID) [PMID 22889411]; LNX2 (BioGRID) [PMID 22889411]; MIA2 (HPRD) [PMID 15174051]; MYL4 (HPRD) [PMID 15174051]; NCOA3 (HPRD) [PMID 15174051].
PDZRN4 interacts with NLRC4 (HPRD) [PMID 15174051]; NPHS1 (HPRD) [PMID 15174051]; OBSL1 (HPRD) [PMID 15174051]; OR2T6 (HPRD) [PMID 15174051]; OR3A2 (HPRD) [PMID 15174051]; OR8D2 (HPRD) [PMID 15174051]; PALB2 (HPRD) [PMID 15174051]; PCDH1 (HPRD) [PMID 15174051]; PCED1B (HPRD) [PMID 15174051]; PDE4B (HPRD) [PMID 15174051]; PEG3 (HPRD) [PMID 15174051]; PF4V1 (HPRD) [PMID 15174051]; PLA2G4F (HPRD) [PMID 15174051]; PLAG1 (HPRD) [PMID 15174051]; POU6F2 (HPRD) [PMID 15174051]; PPBP (HPRD) [PMID 15174051]; PRG4 (HPRD) [PMID 15174051]; PRSS3 (HPRD) [PMID 15174051]; QTRT2 (HPRD) [PMID 15174051]; RANBP2 (HPRD) [PMID 15174051]; RANBP3 (HPRD) [PMID 15174051]; RESF1 (HPRD) [PMID 15174051]; RLF (HPRD) [PMID 15174051]; RPS6KA1 (BioGRID) [PMID 30726710]; RYR2 (HPRD) [PMID 15174051].
PDZRN4 interacts with SACS (HPRD) [PMID 15174051]; SCAF1 (HPRD) [PMID 15174051]; SCN5A (HPRD) [PMID 15174051]; SEC61B (HPRD) [PMID 15174051]; SEMA6C (HPRD) [PMID 15174051]; SERPING1 (HPRD) [PMID 15174051]; SETX (HPRD) [PMID 15174051]; SGO2 (HPRD) [PMID 15174051]; SH3BP5 (HPRD) [PMID 15174051]; SLA2 (HPRD) [PMID 15174051]; SLC1A5 (HPRD) [PMID 15174051]; SLC25A13 (HPRD) [PMID 15174051]; SLC9A8 (HPRD) [PMID 15174051]; SORBS3 (HPRD) [PMID 15174051]; SPAST (HPRD) [PMID 15174051]; SPATA31A7 (HPRD) [PMID 15174051]; ST13 (HPRD) [PMID 15174051]; TARDBP (IntAct) [PMID 32814053]; THRAP3 (HPRD) [PMID 15174051]; TIAM1 (HPRD) [PMID 15174051]; TLN2 (HPRD) [PMID 15174051]; TMEM115 (HPRD) [PMID 15174051]; TRAPPC11 (HPRD) [PMID 15174051]; TSC22D1 (HPRD) [PMID 15174051]; TTN (HPRD) [PMID 15174051].
PDZRN4 interacts with TTPAL (HPRD) [PMID 15174051]; TTR (HPRD) [PMID 15174051]; ZNF232 (HPRD) [PMID 15174051]; ZNF292 (HPRD) [PMID 15174051].